# GAGCCUG

Organism: Mus musculus
Source: miEAA, miRBase Seed family mature

microRNAs (1):
mmu-miR-6918-3p
